Sterkiella cavicola: curated Gene Ontology annotations
Source: UniProt-GOA
Evidence codes: ISS sequence or structural similarity

ATP hydrolysis activity (molecular function, GO:0016887)
- O00937 (Actin): enables, ISS
